neurodevelopmental disorder with cerebellar atrophy and motor dysfunction
Rattus norvegicus, Alliance of Genome Resources disease annotations

An autosomal recessive intellectual developmental disorder characterized by cerebellar atrophy and global developmental delay with cognitive impairment, speech delay, and prominent motor abnormalities including axial hypotonia, gait ataxia, and appendicular spasticity that has material basis in homozygous or compound heterozygous mutation in the GEMIN5 gene on chromosome 5q33.2.

Identifier: DOID:0070443
Synonyms: GEMIN5-RELATED NEURODEVELOPMENTAL DISORDER; NEDCAM
Parent terms: is a autosomal recessive intellectual developmental disorder; is a primary cerebellar degeneration
Evidence codes: IEA electronic annotation

Associated genes (1):
- Gemin5 (gem (nuclear organelle) associated protein 5): implicated via orthology, IEA based on GEMIN5 (Hsa), rig (Dme)
